# positive regulation of uterine smooth muscle contraction

Organism: Danio rerio
Source: Gene Ontology annotations
Aspect: biological process
Evidence codes: ISS sequence or structural similarity

Any process that increases the frequency, rate or extent of uterine smooth muscle contraction.

Genes annotated directly (2):
- oxtrb (oxytocin receptor b): involved in, ISS
- oxtra (oxytocin receptor a): involved in, ISS

Identifier: GO:0070474
Synonyms: positive regulation of myometrial contraction; positive regulation of myometrial smooth muscle contraction; positive regulation of myometrium contraction; up regulation of uterine smooth muscle contraction; up-regulation of uterine smooth muscle contraction; upregulation of uterine smooth muscle contraction
Parent terms: is a positive regulation of smooth muscle contraction; is a regulation of uterine smooth muscle contraction
Regulates: positively regulates uterine smooth muscle contraction
